# WAY-340682

Organism: Homo sapiens
Source: Probes & Drugs

Targets (6):
- ALDH1A1 (aldehyde dehydrogenase 1 family member A1): biochemical pActivity 4.95
- AMPC: biochemical pActivity 4.5
- FTL (ferritin light chain): biochemical pActivity 4.85
- GAA (alpha glucosidase): biochemical pActivity 5.25
- TGR: biochemical pActivity 4.4
- TP53 (tumor protein p53): biochemical pActivity 4.6
